regulation of arachidonate secretion
Sus scrofa, Gene Ontology annotations

Any process that modulates the rate, frequency, or extent of arachidonic acid secretion, the controlled release of arachidonic acid from a cell or a tissue.

Identifier: GO:0090237
Synonyms: regulation of arachidonic acid secretion
Parent terms: is a regulation of icosanoid secretion
Regulates: regulates arachidonate secretion
Child terms with annotated genes: positive regulation of arachidonate secretion (3)
Aspect: biological process
Evidence codes: IEA electronic annotation; ISS sequence or structural similarity

Genes annotated directly (1):
- SYK (spleen associated tyrosine kinase): involved in, IEA; ISS

Further genes annotated to more specific terms (3):
AVPR1B MIF PLA2R1
